GO term: cholinesterase activity
Species: Gallus gallus
Database: Gene Ontology annotations
Description: Catalysis of the reaction: an acylcholine + H2O = choline + a carboxylic acid anion.
Identifier: GO:0004104
Parent terms: is a carboxylic ester hydrolase activity
Child terms with annotated genes: acetylcholinesterase activity (2)
Aspect: molecular function
Evidence codes: IEA electronic annotation

Genes annotated directly (3):
- BCHE (butyrylcholinesterase): enables, IEA
- A0A8V0X5B8: enables, IEA
- ACHE (acetylcholinesterase (Cartwright blood group)): enables, IEA
